obstructive nephropathy
Mus musculus, Alliance of Genome Resources disease annotations

A kidney disease characterized by kidney damage and dysfunction resulting from urinary tract obstruction.

Identifier: DOID:0070314
Synonyms: CON; congenital obstructive nephropathy
Parent terms: is a kidney disease
Evidence codes: TAS traceable author statement

Associated genes (3):
- Aqp2 (aquaporin 2): implicated, TAS (Aqp2<cph>) PMID:16641094
- Exoc5 (exocyst complex component 5): implicated, TAS (Exoc5<tm1c(KOMP)Mbp>) PMID:26046524; TAS (Exoc5<tm1c(KOMP)Mbp>) PMID:27511831
- Mocos (molybdenum cofactor sulfurase): implicated, TAS (Mocos<em2(IMPC)Ics>) PMID:35372998
